C9orf114
Homo sapiens, miEAA, NPInter mature

microRNAs (2):
- hsa-miR-1229-3p
- hsa-miR-10b-3p
